# actin filament (GO:0005884)

Organism: Caenorhabditis elegans
Source: WormEnrichr library Coexpression Predicted GO Cellular Component 2018
Set type: genes predicted for the term from their co-expression with genes already linked to it

Genes (148):
- daf-19 (RFX-like transcription factor daf-19)
- tfg-1 (Protein tfg-1)
- Y43E12A.2 (3CxxC-type domain-containing protein)
- exc-7 (RRM domain-containing protein)
- ego-2 (BRO1 domain-containing protein)
- eff-1 (Protein kinase domain-containing protein)
- mpz-1 (PDZ domain-containing protein)
- unc-1 (Band 7 domain-containing protein;Protein unc-1)
- C04F12.8 (Protein-tyrosine-phosphatase)
- frm-1 (Moesin/ezrin/radixin homolog 1)
- lin-14 (Protein lin-14)
- svh-2 (Tyrosine-protein kinase receptor svh-2)
- sem-4 (Spalt-like protein sem-4)
- unc-49 (Gamma-aminobutyric acid receptor subunit beta;Neur_chan_memb domain-containing protein;Neurotransmitter-gated ion-channel ligand-binding domain-containing protein;Neurotransmitter-gated ion-channel transmembrane domain-containing protein;uncharacterized protein)
- csnk-1 (Casein kinase I gamma)
- F35H10.10 (G-protein coupled receptors family 3 profile domain-containing protein)
- ptp-4A2 (TYR_PHOSPHATASE_2 domain-containing protein)
- egl-30 (Guanine nucleotide-binding protein subunit alpha)
- lin-1 (ETS domain-containing protein)
- C36E6.2 (Nbr1 FW domain-containing protein)
- unc-54 (Myosin-4)
- act-1 (Actin-1)
- npr-23 (G-protein coupled receptors family 1 profile domain-containing protein)
- unc-68 (Ryanodine receptor)
- vha-2 (V-type proton ATPase 16 kDa proteolipid subunit c 3)
- F11E6.8 (Protein kinase domain-containing protein;Serine-threonine/tyrosine-protein kinase catalytic domain-containing protein)
- trak-1 (HAP1 N-terminal domain-containing protein)
- gld-2 (Poly(A) RNA polymerase gld-2;polynucleotide adenylyltransferase)
- sad-1 (Serine/threonine kinase SAD-1)
- klf-3 (Kruppel-like factor 3)
- ell-1 (OCEL domain-containing protein)
- alh-8 (putative methylmalonate-semialdehyde/malonate-semialdehyde dehydrogenase)
- ric-7 (CRAL-TRIO domain-containing protein;DUF1336 domain-containing protein;uncharacterized protein)
- nlg-1 (Carboxylesterase type B domain-containing protein;Neuroligin-1)
- plx-2 (Plexin-2)
- rsks-1 (Ribosomal protein S6 kinase beta)
- lgc-55 (Ligand-Gated ion Channel)
- tsp-15 (Tetraspanin-15)
- mdh-2 (Malate dehydrogenase, mitochondrial)
- deb-1 (Vinculin)
- dnj-24 (J domain-containing protein)
- saeg-1 (Suppressor of activated egl-4 protein 1)
- lfi-1 (Rootletin-like coiled-coil domain-containing protein)
- acr-8 (AcetylCholine Receptor)
- unc-95 (LIM domain-containing protein unc-95)
- gbf-1 (Golgi-specific brefeldin A-resistance guanine nucleotide exchange factor 1 homolog)
- vha-5 (V-type proton ATPase 116 kDa subunit a 2)
- lat-2 (Latrophilin-like protein LAT-2)
- act-5 (Actin)
- jac-1 (Fibronectin type-III domain-containing protein;Juxtamembrane domain-associated catenin)
- mca-2 (Calcium-transporting ATPase)
- gid-2 (RING-Gid-type domain-containing protein)
- hda-4 (Histone deacetylase 4)
- kin-2 (cAMP-dependent protein kinase regulatory subunit)
- T03G6.3 (Ectonucleotide pyrophosphatase/phosphodiesterase family member 6)
- vha-3 (V-type proton ATPase 16 kDa proteolipid subunit 2/3)
- atx-2 (Ataxin-2 homolog;Sm domain-containing protein)
- pkc-2 (Protein kinase C;Protein kinase C-like 2)
- maph-1.1 (Microtubule-associated protein homolog maph-1.1)
- daf-16 (Forkhead box protein O)
- dyc-1 (Dystrophin-like protein 1)
- madf-9 (MADF domain-containing protein)
- unc-94 (Tropomodulin)
- mbl-1 (Muscleblind-like protein)
- myo-3 (Myosin-3)
- cmd-1 (Calmodulin;EF-hand domain-containing protein)
- vha-12 (V-type proton ATPase subunit B 1)
- jkk-1 (Dual specificity mitogen-activated protein kinase kinase jkk-1)
- egl-13 (HMG box domain-containing protein;Transcription factor egl-13)
- pat-4 (Integrin-linked protein kinase homolog pat-4)
- F54D1.6 (uncharacterized protein)
- vhp-1 (Tyrosine-protein phosphatase vhp-1;protein-tyrosine-phosphatase)
- alp-1 (LIM zinc-binding domain-containing protein;PDZ and LIM domain protein Zasp)
- lec-1 (32 kDa beta-galactoside-binding lectin;Galectin)
- act-4 (Actin;Actin-4)
- vab-10 (Calponin-homology (CH) domain-containing protein;GAR domain-containing protein;Microtubule-actin cross-linking factor 1;Nesprin-1;Spectrin beta chain)
- fkh-9 (Forkhead transcription factor fkh-9)
- tax-6 (Serine/threonine-protein phosphatase 2B catalytic subunit)
- sec-16A.1 (Protein transport protein sec-16A.1)
- zyx-1 (Zyxin)
- mlc-3 (EF-hand domain-containing protein;Myosin, essential light chain)
- mup-4 (Transmembrane matrix receptor MUP-4)
- vha-14 (V-type proton ATPase subunit D)
- mpk-1 (Mitogen-activated protein kinase mpk-1)
- fos-1 (Transcription factor fos-1)
- sqst-2 (ZZ-type domain-containing protein)
- unc-16 (JNK-interacting protein)
- ehs-1 (Eps15 (endocytosis protein) Homologous Sequence)
- mmcm-1 (putative methylmalonyl-CoA mutase, mitochondrial)
- ceh-18 (Homeobox protein ceh-18;POU domain protein)
- unc-103 (Cyclic nucleotide-binding domain-containing protein;Potassium voltage-gated channel unc-103)
- myo-1 (Myosin-1)
- twk-18 (TWiK family of potassium channels protein 18)
- ccch-1 (C3H1-type domain-containing protein)
- ifa-1 (Intermediate filament protein A;Intermediate filament protein ifa-1)
- egl-15 (Myoblast growth factor receptor egl-15;receptor protein-tyrosine kinase)
- C18B2.4 (GRAM domain-containing protein)
- act-3 (Actin-3)
- mca-3 (Calcium-transporting ATPase)
- laf-1 (ATP-dependent RNA helicase laf-1)
- rig-3 (Neuronal immunoglobulin domain-containing protein rig-3)
- unc-96 (CRE-UNC-96 protein)
- trx-1 (Thioredoxin-1)
- kin-29 (Serine/threonine-protein kinase kin-29)
- lim-9 (LIM domain protein;LIM zinc-binding domain-containing protein;Protein espinas)
- rab-7 (Ras-related protein Rab-7a)
- spsb-1 (B30.2/SPRY domain-containing protein;SPRY domain-containing SOCS box protein 1;SPRY domain-containing SOCS box protein 4)
- bam-2 (Neurexin-related protein bam-2)
- dyn-1 (Dynamin)
- kin-36 (Protein kinase domain-containing protein)
- clh-1 (CBS domain-containing protein)
- gar-3 (Muscarinic acetylcholine receptor gar-3)
- ftt-2 (14-3-3 domain-containing protein;14-3-3-like protein 2)
- cal-5 (EF-hand domain-containing protein)
- twk-8 (Potassium channel domain-containing protein)
- camt-1 (Calmodulin-binding transcription activator homolog 1)
- mvk-1 (GHMP kinase C-terminal domain-containing protein)
- nhx-5 (Sodium/hydrogen exchanger)
- vha-19 (V-type proton ATPase subunit S1)
- B0198.3 (Protein kinase domain-containing protein)
- crtc-1 (CREB-regulated transcription coactivator 1 homolog)
- unc-82 (Protein kinase domain-containing protein)
- sel-7 (Putative transcription factor sel-7)
- hlb-1 (Liprin-beta homolog)
- unc-115 (Actin-binding lim zn-finger protein limatin involved in axon guidance)
- pxf-1 (Rap guanine nucleotide exchange factor;Rap guanine nucleotide exchange factor 2)
- ptp-1 (Tyrosine-protein phosphatase 1)
- kin-20 (Casein kinase I isoform delta)
- tag-343 (RNA polymerase II-associated factor 1 homolog)
- unc-51 (Serine/threonine-protein kinase unc-51)
- egl-4 (cGMP-dependent protein kinase;cGMP-dependent protein kinase egl-4)
- zfp-1 (Zinc finger protein zfp-1)
- dyf-6 (Intraflagellar transport protein 46 homolog)
- exc-5 (DH domain-containing protein)
- nhr-3 (Nuclear hormone receptor family member nhr-3)
- nnt-1 (NAD(P) transhydrogenase, mitochondrial)
- rfip-1 (FIP-RBD domain-containing protein)
- zfh-2 (Zinc Finger and Homeobox;Zinc finger homeobox protein 4;Zinc finger protein)
- F09G2.1 (Protein kinase domain-containing protein)
- F44A2.5 (MIF4G domain-containing protein)
- lec-2 (32 kDa GBP;Galectin)
- nhl-2 (B box-type domain-containing protein)
- snf-12 (Sodium-dependent transporter snf-12)
- glp-4 (Valine--tRNA ligase)
- unc-15 (Paramyosin)
- B0564.6 (F-box domain-containing protein)
- apl-1 (Amyloid-beta-like protein)
- hlh-30 (Helix-loop-helix protein 30)
